microRNA set: GO0051534 negative regulation of nfat protein import into nucleus
Species: Mus musculus
Database: miEAA, miRWalk GO mature

microRNAs (2):
mmu-mir-100, mmu-miR-15a-5p
